Pathway: BIOCARTA_BARRESTIN_PATHWAY
Species: Rattus norvegicus
Database: MSigDB C2, Enrichment Map gene sets
Note: members projected from human orthologs

Genes (10):
Arrb1, Ap2m1, Grk2, Kcna2, Adcy1, Plcb1, Ppara, Dnm1, Kcna3, Kcna1
